# sma-4 (Dwarfin sma-4;MH2 domain-containing protein) (part 3 of 3)

Organism: Caenorhabditis elegans
Source: TF2DNA, genes with a predicted binding site upstream

Predicted targets, continued:
smvt-1, sna-2, sna-3, snai-1, snap-1, snap-29, snb-1, snb-2, snb-6, snet-1, snf-10, snf-12, snn-1, snpc-1.2, snpc-1.4, snr-1, snr-3, snrp-40.1, snrp-40.2, snt-2, snt-4, snt-6, snt-7, snx-27, snx-6,
soc-2, soc-3, sod-1, sod-5, sol-1, sop-2, sop-3, sorb-1, sox-2, sox-4, spat-1, spat-3, spc-2, spch-2, spcs-1, spd-3, spe-12, spe-15, spe-17, spe-21, spe-39, spe-4, spe-46, spe-51, spe-57,
spe-9, spex-2, spex-3, spgt-1, sphr-1, spig-1, spig-10, spig-11, spig-12, spig-13, spig-14, spig-15, spig-5, spig-7, spin-1, spin-2, spin-4, spl-2, spl-3, spn-4, spp-18, spp-21, spp-22, spp-4, spp-5,
spp-6, spp-9, spr-2, spr-4, spr-5, sprr-2, spsb-1, spsb-2, spsp-1, spt-16, spt-4, sptf-3, sptl-1, sptl-2, sptl-3, sqd-1, sqr-1, sqrd-1, sqst-4, sqt-2, sqt-3, sqv-4, sqv-5, sqv-7, sra-1,
sra-10, sra-12, sra-14, sra-17, sra-2, sra-20, sra-21, sra-22, sra-23, sra-25, sra-28, sra-3, sra-30, sra-31, sra-33, sra-36, sra-37, sra-4, sra-7, sra-9, srab-1, srab-10, srab-14, srab-16, srab-20,
srab-21, srab-22, srab-24, srab-25, srab-26, srab-3, srab-6, srab-8, srb-1, srb-11, srb-12, srb-13, srb-16, srb-18, srb-3, srb-6, srb-7, srb-8, srb-9, srbc-1, srbc-15, srbc-16, srbc-18, srbc-2, srbc-21,
srbc-22, srbc-23, srbc-24, srbc-27, srbc-31, srbc-32, srbc-33, srbc-36, srbc-39, srbc-41, srbc-42, srbc-49, srbc-5, srbc-54, srbc-56, srbc-57, srbc-58, srbc-59, srbc-60, srbc-62, srbc-63, srbc-64, srbc-65, srbc-68, srbc-71,
srbc-76, srbc-78, srbc-79, srbc-82, srbc-83, src-2, srd-1, srd-12, srd-19, srd-2, srd-21, srd-23, srd-25, srd-26, srd-27, srd-28, srd-3, srd-30, srd-31, srd-32, srd-38, srd-4, srd-41, srd-44, srd-45,
srd-47, srd-48, srd-53, srd-58, srd-59, srd-61, srd-63, srd-64, srd-68, srd-7, srd-71, srd-72, srd-75, srdh-1, sre-1, sre-12, sre-13, sre-14, sre-15, sre-19, sre-2, sre-23, sre-28, sre-3, sre-32,
sre-36, sre-37, sre-4, sre-40, sre-41, sre-43, sre-45, sre-5, sre-50, sre-52, sre-53, srf-2, srf-3, srf-5, srg-10, srg-13, srg-17, srg-19, srg-20, srg-22, srg-23, srg-24, srg-28, srg-32, srg-33,
srg-40, srg-45, srg-47, srg-50, srg-55, srg-56, srg-57, srg-58, srg-61, srg-62, srg-64, srg-65, srg-68, srg-69, srg-8, srh-100, srh-102, srh-104, srh-105, srh-11, srh-123, srh-127, srh-131, srh-132, srh-137,
srh-138, srh-139, srh-141, srh-145, srh-165, srh-169, srh-17, srh-174, srh-177, srh-178, srh-180, srh-181, srh-182, srh-183, srh-184, srh-185, srh-19, srh-190, srh-193, srh-194, srh-195, srh-199, srh-200, srh-201, srh-203,
srh-204, srh-207, srh-208, srh-209, srh-21, srh-210, srh-214, srh-216, srh-218, srh-229, srh-233, srh-237, srh-24, srh-240, srh-243, srh-248, srh-25, srh-251, srh-252, srh-255, srh-257, srh-258, srh-261, srh-265, srh-266,
srh-268, srh-269, srh-271, srh-272, srh-276, srh-278, srh-282, srh-284, srh-287, srh-288, srh-289, srh-299, srh-3, srh-30, srh-301, srh-303, srh-32, srh-33, srh-37, srh-38, srh-42, srh-5, srh-52, srh-56, srh-59,
srh-63, srh-67, srh-68, srh-69, srh-7, srh-70, srh-71, srh-72, srh-73, srh-75, srh-76, srh-77, srh-78, srh-79, srh-82, srh-83, srh-89, srh-92, srh-95, srh-97, srh-98, srh-99, sri-1, sri-10, sri-12,
sri-13, sri-14, sri-15, sri-16, sri-17, sri-2, sri-20, sri-24, sri-25, sri-26, sri-27, sri-30, sri-31, sri-32, sri-33, sri-34, sri-37, sri-39, sri-4, sri-42, sri-43, sri-45, sri-47, sri-50, sri-51,
sri-63, sri-65, sri-66, sri-67, sri-7, sri-70, srj-1, srj-15, srj-18, srj-20, srj-21, srj-22, srj-23, srj-26, srj-33, srj-39, srj-40, srj-5, srj-50, srj-53, srj-54, srj-55, srj-57, srj-8, srj-9,
srlf-1, srlf-12, srlf-15, srlf-16, srlf-19, srlf-3, srlf-31, srlf-34, srlf-37, srlf-6, srlf-7, srm-4, srm-5, srn-1, sro-1, srp-1, srp-2, srp-3, srp-5, srp-7, srr-10, srr-4, srr-6, srr-9, srsx-1,
srsx-10, srsx-11, srsx-12, srsx-13, srsx-15, srsx-16, srsx-18, srsx-19, srsx-2, srsx-21, srsx-22, srsx-24, srsx-25, srsx-26, srsx-3, srsx-30, srsx-31, srsx-32, srsx-35, srsx-40, srsx-6, srsx-7, srsx-9, srt-12, srt-13,
srt-14, srt-15, srt-16, srt-18, srt-20, srt-22, srt-25, srt-3, srt-35, srt-36, srt-37, srt-4, srt-40, srt-42, srt-43, srt-45, srt-48, srt-49, srt-5, srt-53, srt-6, srt-61, srt-62, srt-65, srt-67,
srt-68, srt-71, srt-74, srt-8, srt-9, sru-1, sru-12, sru-13, sru-2, sru-21, sru-24, sru-26, sru-29, sru-30, sru-31, sru-35, sru-36, sru-37, sru-38, sru-39, sru-40, sru-44, sru-45, sru-47, sru-48,
sru-7, srv-1, srv-12, srv-13, srv-16, srv-19, srv-22, srv-26, srv-3, srv-32, srv-34, srv-7, srw-1, srw-10, srw-100, srw-101, srw-102, srw-103, srw-107, srw-109, srw-111, srw-113, srw-115, srw-117, srw-120,
srw-123, srw-127, srw-133, srw-14, srw-140, srw-142, srw-15, srw-16, srw-17, srw-19, srw-23, srw-29, srw-3, srw-30, srw-31, srw-32, srw-35, srw-4, srw-41, srw-42, srw-44, srw-53, srw-57, srw-58, srw-59,
srw-63, srw-65, srw-68, srw-69, srw-72, srw-73, srw-75, srw-76, srw-8, srw-82, srw-83, srw-85, srw-86, srw-89, srw-9, srw-91, srw-97, srx-102, srx-104, srx-105, srx-108, srx-110, srx-112, srx-113, srx-114,
srx-12, srx-122, srx-125, srx-128, srx-129, srx-13, srx-131, srx-136, srx-137, srx-16, srx-18, srx-2, srx-20, srx-21, srx-26, srx-28, srx-29, srx-3, srx-34, srx-35, srx-36, srx-39, srx-4, srx-41, srx-42,
srx-45, srx-46, srx-47, srx-48, srx-5, srx-51, srx-53, srx-54, srx-55, srx-56, srx-59, srx-60, srx-62, srx-64, srx-67, srx-68, srx-74, srx-80, srx-85, srx-86, srx-89, srx-9, srx-97, srx-98, srxa-1,
srxa-10, srxa-11, srxa-12, srxa-13, srxa-14, srxa-7, srz-1, srz-100, srz-104, srz-11, srz-12, srz-13, srz-15, srz-18, srz-19, srz-20, srz-25, srz-3, srz-31, srz-37, srz-4, srz-42, srz-43, srz-48, srz-5,
srz-60, srz-62, srz-63, srz-8, srz-82, srz-85, srz-9, srz-90, srz-95, sshk-1, ssl-1, ssp-32, ssp-36, ssq-2, sss-1, sss-2, sst-20, sta-2, stdh-1, stdh-2, stg-1, stip-1, stl-1, stn-2, sto-2,
sto-4, str-1, str-10, str-101, str-102, str-106, str-109, str-111, str-113, str-114, str-118, str-119, str-12, str-120, str-122, str-123, str-124, str-125, str-131, str-134, str-135, str-14, str-143, str-144, str-15,
str-151, str-154, str-158, str-16, str-160, str-161, str-164, str-165, str-168, str-170, str-172, str-173, str-174, str-178, str-18, str-185, str-187, str-188, str-193, str-196, str-2, str-207, str-208, str-209, str-211,
str-214, str-221, str-224, str-228, str-229, str-23, str-230, str-231, str-232, str-233, str-236, str-238, str-240, str-243, str-246, str-248, str-250, str-253, str-256, str-257, str-258, str-261, str-262, str-264, str-265,
str-267, str-31, str-32, str-33, str-37, str-39, str-40, str-41, str-43, str-45, str-46, str-5, str-52, str-60, str-63, str-64, str-66, str-67, str-7, str-73, str-74, str-76, str-77, str-78, str-82,
str-85, str-86, str-87, str-89, str-94, strd-1, strm-1, subs-4, suca-1, sucg-1, such-1, sucl-1, suco-1, suds-3, sue-1, suex-2, suf-1, sul-1, sulp-1, sulp-3, sulp-4, sulp-6, sulp-7, sulp-8, sup-1,
sup-17, sup-26, sups-1, sur-5, suro-1, sut-1, sut-6, svh-1, swan-1, swd-2.1, swd-2.2, sws-1, swsn-2.2, swsn-9, swt-1, swt-4, swt-5, swt-6, swt-7, syd-2, syd-9, sydn-1, syf-1, syf-2, syf-3,
syg-2, sym-2, sym-4, symk-1, syp-1, sys-1, syx-2, syx-4, syx-6, syx-7, szy-4, T01B10.5, T01C3.11, T01C3.2, T01C3.3, T01C8.2, T01D3.3, T01D3.6, T01G6.10, T01H3.2, T02B11.4, T02B11.8, T02C1.1, T02C1.2, T02E9.6,
T02G5.14, T02G5.15, T02G6.2, T02G6.4, T02G6.5, T02G6.7, T02H6.10, T02H6.11, T02H6.5, T02H6.6, T02H6.8, T02H6.9, T03F1.12, T03F6.10, T03F6.3, T03F6.6, T03F6.7, T03F7.5, T03F7.6, T03G11.9, T03G6.1, T03G6.3, T04B2.7, T04B8.2, T04B8.5,
T04C12.9, T04D3.5, T04D3.8, T04F3.1, T04F3.4, T04F8.7, T04G9.4, T04H1.5, T05A12.4, T05A12.6, T05A7.1, T05A7.3, T05A8.6, T05A8.8, T05B4.10, T05B4.13, T05B4.4, T05B4.8, T05B4.9, T05B9.2, T05C1.1, T05C1.2, T05C1.3, T05C12.15, T05C12.9,
T05C3.2, T05D4.2, T05E12.3, T05E12.6, T05F1.11, T05F1.13, T05F1.15, T05F1.7, T05G5.1, T05H10.1, T05H10.4, T05H4.11, T06A10.106, T06A4.1, T06C12.11, T06C12.14, T06C12.9, T06D4.2, T06E8.2, T06F4.3, T06G6.5, T06G6.6, T06G6.8, T07A5.1, T07A5.7,
T07D1.5, T07D3.2, T07D3.4, T07D3.5, T07D3.6, T07D3.9, T07F10.3, T07F12.4, T07G12.8, T07H3.10, T07H3.7, T07H3.8, T07H6.4, T08A9.13, T08B1.1, T08B1.4, T08B2.15, T08B6.4, T08B6.9, T08D10.3, T08D2.5, T08D2.6, T08G3.13, T08G3.7, T08G5.2,
T08G5.3, T08G5.9, T08H4.2, T09A5.14, T09A5.15, T09B4.8, T09B9.4, T09B9.5, T09D3.9, T09E11.10, T09E11.9, T09F3.4, T09F5.10, T09F5.12, T09F5.2, T10B10.4, T10B11.6, T10B5.10, T10B5.3, T10B5.4, T10B5.7, T10C6.10, T10C6.2, T10D4.1, T10E9.1,
T10E9.4, T10E9.8, T10G3.4, T10H10.2, T10H4.4, T10H9.1, T10H9.8, T11B7.2, T11B7.5, T11F9.21, T11F9.22, T11G6.3, T11G6.4, T11G6.5, T11G6.7, T12A2.3, T12A7.10, T12A7.6, T12A7.9, T12B3.3, T12B5.14, T12B5.15, T12C9.7, T12E12.6, T13A10.1,
T13B5.9, T13C2.2, T13C5.7, T13F2.2, T13F2.4, T13F2.6, T13F3.4, T13F3.6, T13F3.8, T13G4.5, T13G4.7, T13H5.1, T13H5.8, T14B4.1, T14B4.5, T14B4.8, T14F9.2, T14G12.6, T14G8.3, T14G8.4, T15B12.1, T15B12.2, T15B7.14, T15B7.15, T15B7.17,
T15B7.8, T15D6.11, T15D6.9, T16D1.1, T16G1.13, T16G1.4, T16G1.5, T16G1.6, T16G1.7, T16G12.1, T16G12.4, T16G12.9, T16H12.1, T16H12.3, T16H12.9, T17H7.7, T19A5.3, T19B10.12, T19B10.5, T19C3.4, T19C3.5, T19C3.6, T19C4.1, T19C4.24, T19D12.2,
T19D12.6, T19D12.9, T19D2.3, T19E7.6, T19H12.3, T19H12.6, T19H5.7, T20B12.3, T20B12.4, T20B12.5, T20B12.7, T20B3.14, T20D4.10, T20D4.13, T20D4.15, T20D4.16, T20D4.17, T20D4.19, T20D4.20, T20D4.3, T20D4.8, T20D4.9, T20F10.5, T20F5.4, T20F5.7,
T20F5.8, T20F7.5, T20G5.8, T20G5.9, T21C9.6, T21E12.5, T21E3.2, T21E8.7, T22A3.6, T22B11.3, T22B2.1, T22B7.3, T22B7.4, T22B7.7, T22C1.12, T22C1.6, T22C8.4, T22D1.17, T22D1.18, T22D1.2, T22D1.3, T22D1.5, T22D1.6, T22D1.8, T22E5.6,
T22F3.11, T22F3.7, T22F7.3, T22F7.5, T22G5.3, T22H2.4, T23B12.6, T23B3.1, T23B3.2, T23B5.3, T23B5.4, T23C6.4, T23D5.3, T23D8.3, T23E1.1, T23E7.6, T23F2.3, T23F2.4, T23F2.5, T23F4.5, T23G11.4, T23G11.7, T23G4.127, T23G4.2, T23G5.2,
T24A6.16, T24A6.2, T24B8.7, T24C12.3, T24C12.4, T24C2.5, T24C4.2, T24C4.5, T24D1.3, T24D5.3, T24D5.5, T24E12.1, T24E12.12, T24F1.4, T24F1.7, T24H10.5, T24H7.2, T25B2.1, T25B6.1, T25B6.4, T25B6.6, T25B9.12, T25D10.4, T25D3.3, T25E12.6,
T25E4.2, T25G12.13, T25G12.3, T25G12.6, T26A5.2, T26C11.8, T26C12.3, T26C5.2, T26C5.3, T26C5.4, T26E3.10, T26E3.4, T26E3.8, T26E4.10, T26E4.4, T26E4.7, T26E4.9, T26F2.1, T26G10.3, T26G10.4, T26H5.11, T26H5.9, T26H8.4, T27A1.3, T27A10.6,
T27A8.4, T27A8.5, T27A8.7, T27D12.6, T27E4.1, T27E4.5, T27E7.3, T27F6.10, T27F6.6, T27F6.7, T28A11.17, T28A11.18, T28A11.20, T28A11.4, T28A11.6, T28A8.2, T28B11.1, T28B8.1, T28B8.4, T28C12.1, T28C12.2, T28C12.5, T28C12.6, T28C6.10, T28C6.3,
T28C6.7, T28D6.4, T28D6.5, T28D9.1, T28D9.11, T28D9.12, T28D9.4, T28F3.8, T28F4.4, T28H10.1, T28H10.2, taco-1, tads-1, taf-10, taf-11.1, taf-2, taf-6.2, taf-9, tag-10, tag-191, tag-209, tag-243, tag-244, tag-266, tag-267,
tag-273, tag-275, tag-278, tag-296, tag-321, tag-329, tag-343, tag-4, tag-65, tag-72, tag-89, tag-97, talp-3, tass-1, tat-1, tat-2, tat-6, tba-5, tba-8, tbc-12, tbc-14, tbc-18, tbc-19, tbc-20, tbc-3,
tbc-6, tbc-9, tbca-1, tbcb-1, tbcd-1, tbce-1, tbck-1, tbg-1, tbh-1, tbx-31, tbx-37, tbx-38, tbx-7, tbx-8, tbx-9, tcer-1, tct-1, tdo-2, tdpt-1, tebp-1, tebp-2, teg-1, tep-1, tes-1, tfg-1,
tftc-1, tgn-38, tgt-1, thk-1, thum-1, tiam-1, tiar-1, tiar-2, tig-2, tig-3, timm-17B.1, timp-1, tin-10, tin-13, tin-9.1, tipn-1, tir-1, tlf-1, tli-1, tln-1, tmbi-4, tmed-1, tmed-12, tmed-4, tmem-184,
tmie-1, tmyb-1, tni-1, tns-1, tnsl-1, tnt-2, tnt-3, toca-2, toe-1, tofu-1, tofu-4, toh-1, tom-1, tomm-22, tomm-70, tph-1, tpp-2, tpra-1, tra-3, tra-4, trak-1, trap-1, trap-2, trcs-1, trcs-2,
trd-1, tre-1, tre-3, trf-2, trh-1, trim-21, trm-61A, trmt-10A, trpl-2, trpp-10, trpp-11, trpp-12, trpp-4, trpp-5, trpp-8, trr-1, trx-2, trx-3, trx-4, try-1, try-11, try-12, try-13, try-15, try-4,
try-5, try-8, try-9, tsct-1, tsen-2, tsen-54, tsfm-1, tsg-101, tsp-10, tsp-11, tsp-12, tsp-13, tsp-14, tsp-18, tsp-19, tsp-21, tsp-4, tsp-5, tsp-8, tspo-1, tsr-1, tsr-2, ttb-1, ttbk-2.1, ttbk-3,
ttc-37, ttc-5, ttc-7, tth-1, ttll-12, ttll-5, ttll-9, ttr-10, ttr-13, ttr-16, ttr-17, ttr-2, ttr-21, ttr-23, ttr-25, ttr-26, ttr-27, ttr-30, ttr-33, ttr-35, ttr-37, ttr-4, ttr-40, ttr-45, ttr-48,
ttr-49, ttr-5, ttr-51, ttr-53, ttr-54, ttr-57, ttr-7, ttx-3, tufm-1, tut-2, twf-2, twk-13, twk-18, twk-25, twk-28, twk-29, twk-30, twk-32, twk-34, twk-35, twk-36, twk-39, twk-4, twk-43, twk-44,
twk-45, twk-5, twk-6, txl-1, txt-12, txt-17, txt-19, txt-2, txt-4, txt-7, txt-8, tyr-1, tyr-2, tyr-3, tyr-4, tyr-6, tyra-3, uaf-1, uaf-2, uba-5, ubc-14, ubc-17, ubc-18, ubc-19, ubc-21,
ubc-22, ubc-23, ubc-3, ubc-7, ubc-8, ubc-9, ubh-3, ubq-1, ubxn-1, ubxn-4, ucr-1, ucr-2.3, ufbp-1, ufd-2, ufd-3, ugt-1, ugt-10, ugt-11, ugt-13, ugt-16, ugt-18, ugt-19, ugt-2, ugt-20, ugt-21,
ugt-23, ugt-24, ugt-26, ugt-27, ugt-28, ugt-29, ugt-3, ugt-30, ugt-31, ugt-32, ugt-37, ugt-39, ugt-4, ugt-40, ugt-41, ugt-42, ugt-44, ugt-45, ugt-46, ugt-47, ugt-49, ugt-51, ugt-54, ugt-55, ugt-56,
ugt-6, ugt-60, ugt-61, ugt-62, ugt-65, ugt-7, ugt-8, ugtp-1, uig-1, ule-1, ule-4, ulp-1, ulp-4, unc-1, unc-103, unc-115, unc-119, unc-120, unc-13, unc-130, unc-14, unc-15, unc-16, unc-2, unc-22,
unc-27, unc-29, unc-3, unc-30, unc-32, unc-40, unc-41, unc-42, unc-43, unc-47, unc-49, unc-50, unc-52, unc-53, unc-58, unc-59, unc-6, unc-61, unc-63, unc-68, unc-73, unc-75, unc-77, unc-79, unc-8,
unc-80, unc-83, unc-86, unc-87, unc-89, unc-95, unc-96, unc-97, unc-98, unk-1, upb-1, uri-1, uroc-1, usip-1, uso-1, usp-4, usp-48, usp-5, utp-11, utp-20, vab-1, vab-10, vab-3, vab-7, vamp-8,
vap-2, VC27A7L.1, vem-1, vep-1, vep-2, ver-1, ver-3, vet-6, vha-12, vha-14, vha-18, vha-19, vha-3, vha-6, vhp-1, vig-1, vkmt-1, VM106R.1, vms-1, vnut-1, vpr-1, vps-16, vps-2, vps-25, vps-26,
vps-33.1, vps-33.2, vps-34, vps-35, vps-53, vps-54, vps-60, vti-1, vwa-8, VY35H6BL.2, W01A11.1, W01A11.7, W01A8.2, W01A8.8, W01C8.1, W01D2.3, W01G7.4, W02B3.4, W02B3.7, W02B8.1, W02C12.2, W02D3.4, W02D7.5, W02D9.2, W02D9.6,
W02D9.8, W02F12.2, W02G9.4, W02H5.10, W02H5.12, W03A5.1, W03B1.3, W03B1.5, W03C9.6, W03C9.8, W03D8.3, W03D8.5, W03F11.4, W03F8.4, W03F9.1, W03F9.2, W03F9.9, W03G1.8, W03G11.2, W03G11.4, W03G9.10, W03G9.5, W03H9.1, W04A8.2, W04A8.9,
W04C9.2, W04C9.5, W04C9.6, W04D2.4, W04E12.5, W04G3.11, W04G3.13, W04G3.7, W04G5.16, W04G5.8, W04H10.1, W04H10.6, W05B10.3, W05B2.2, W05E10.2, W05E10.5, W05F2.4, W05F2.7, W05H5.1, W05H9.2, W06A11.1, W06A7.4, W06B4.1, W06B4.2, W06D11.2,
W06D11.3, W06D11.5, W06E11.1, W06G6.10, W06G6.11, W06G6.12, W06G6.15, W06G6.2, W07E6.5, W07G1.7, W07G4.1, W07G4.7, W08A12.3, W08E12.5, W08E12.6, W08E3.4, W08F4.3, W08G11.3, W09B6.5, W09B7.1, W09C3.2, W09C3.3, W09C3.7, W09C5.12, W09D10.5,
W09D6.4, W09D6.5, W09G12.10, W09G12.6, W09G12.7, W09G3.1, W09G3.6, W09G3.7, W10C6.2, W10C8.5, W10D9.2, W10D9.3, W10G11.1, W10G11.19, W10G11.2, W10G11.3, wac-1.1, wago-10, wago-11, wago-5, wah-1, wapl-1, wars-1, wbp-11, wbp-2,
wdr-12, wdr-20, wdr-23, wdr-31, wdr-5.1, wdr-5.2, wdr-60, wee-1.1, wht-2, wht-4, wht-8, wip-1, wnk-1, wrb-1, wrk-1, wrm-1, wrn-1, wrt-10, wrt-7, wrt-9, wshc-2, wshc-5, wts-1, wve-1, wwp-1,
xbx-3, xbx-4, xnd-1, xol-1, xpb-1, xrep-4, xrn-1, Y102A5C.2, Y102A5C.27, Y102A5C.36, Y102F5A.1, Y104H12D.2, Y105C5A.10, Y105C5A.1274, Y105C5A.17, Y105C5A.24, Y105C5A.26, Y105C5A.9, Y105C5B.1, Y105C5B.1418, Y105C5B.15, Y105C5B.19, Y105C5B.20, Y105C5B.3, Y105C5B.5,
Y105C5B.8, Y105E8A.1, Y105E8A.11, Y105E8A.14, Y105E8A.21, Y105E8B.11, Y105E8B.7, Y106G6D.2, Y106G6D.6, Y106G6E.1, Y106G6E.4, Y106G6H.16, Y106G6H.8, Y108F1.1, Y108F1.5, Y110A2AL.10, Y110A2AL.4, Y110A2AL.5, Y110A2AR.1, Y110A7A.21, Y110A7A.7, Y110A7A.9, Y111B2A.27, Y113G7A.12, Y113G7A.16,
Y113G7B.12, Y116A8A.2, Y116A8A.4, Y116A8C.19, Y116A8C.23, Y116A8C.29, Y116A8C.3, Y116A8C.49, Y116A8C.9, Y116F11A.1, Y116F11A.3, Y116F11B.2, Y119C1B.10, Y119C1B.12, Y119C1B.3, Y119D3B.14, Y11D7A.10, Y11D7A.19, Y11D7A.3, Y12A6A.1, Y13C8A.1, Y13C8A.4, Y17D7B.2, Y17D7B.3, Y17D7C.2,
Y17D7C.6, Y17G7B.18, Y17G7B.19, Y17G7B.8, Y17G9A.3, Y17G9B.2, Y17G9B.4, Y18D10A.3, Y18D10A.4, Y19D10A.1, Y19D10A.11, Y19D10A.2, Y19D10A.5, Y19D10A.8, Y19D2B.2, Y20C6A.1, Y20C6A.4, Y22D7AL.11, Y22D7AL.15, Y22D7AL.7, Y22D7AR.12, Y22D7AR.14, Y22D7AR.3, Y22D7AR.6, Y22D7AR.7,
Y23H5B.2, Y23H5B.5, Y24D9A.7, Y25C1A.14, Y25C1A.6, Y25C1A.7, Y26D4A.13, Y26D4A.21, Y26D4A.5, Y26E6A.2, Y26G10.4, Y26G10.5, Y27F2A.10, Y27F2A.11, Y27F2A.8, Y27F2A.9, Y32B12B.8, Y32B12C.3, Y32F6B.1, Y32G9A.10, Y32G9A.11, Y32H12A.6, Y32H12A.7, Y34D9A.3, Y34D9A.7,
Y36E3A.2, Y37A1A.2, Y37A1A.3, Y37D8A.16, Y37D8A.19, Y37D8A.2, Y37D8A.26, Y37D8A.6, Y37E11AL.1, Y37E11AL.12, Y37E11AL.3, Y37E11AL.4, Y37E11AL.5, Y37E11AM.2, Y37E11AM.3, Y37E11B.6, Y37E11B.9, Y37F4.1, Y37F4.2, Y37F4.3, Y37F4.5, Y37F4.6, Y37H2A.1, Y37H2A.11, Y37H2A.13,
Y37H2A.7, Y37H2C.4, Y37H9A.1, Y37H9A.2, Y38A10A.11, Y38A10A.2, Y38C1AB.1, Y38C1AB.5, Y38C1BA.4, Y38E10A.17, Y38E10A.2, Y38E10A.20, Y38E10A.22, Y38E10A.24, Y38E10A.28, Y38E10A.8, Y38F1A.8, Y38F2AR.6, Y38H6A.1, Y38H6A.5, Y38H6C.13, Y38H6C.20, Y38H6C.25, Y38H6C.4, Y38H6C.8,
Y38H6C.9, Y38H8A.12, Y38H8A.7, Y39A1A.18, Y39A1A.27, Y39A1A.3, Y39A3A.2, Y39B6A.10, Y39B6A.13, Y39B6A.29, Y39B6A.3, Y39B6A.30, Y39B6A.37, Y39B6A.5, Y39B6A.69, Y39B6A.7, Y39B6A.9, Y39E4A.1, Y39E4B.11, Y39E4B.13, Y39E4B.5, Y39E4B.6, Y39F10C.3, Y39G10AR.11, Y39G10AR.16,
Y39G8C.2, Y39H10A.4, Y39H10A.5, Y39H10B.3, Y40A1A.2, Y40B10A.4, Y40C5A.4, Y40H7A.4, Y41C4A.17, Y41C4A.7, Y41C4A.8, Y41C4A.9, Y41D4A.4, Y41D4A.6, Y41D4A.7, Y41D4B.1, Y41D4B.11, Y41D4B.15, Y41D4B.24, Y41D4B.4, Y41D4B.6, Y41E3.18, Y41E3.19, Y41E3.22, Y41E3.461,
Y41E3.6, Y41E3.7, Y41G9A.6, Y42G9A.2, Y42G9A.3, Y42H9AR.1, Y42H9AR.2, Y42H9AR.5, Y42H9B.3, Y43C5A.4, Y43C5B.2, Y43C5B.3, Y43D4A.2, Y43D4A.3, Y43D4A.4, Y43D4A.6, Y43E12A.2, Y43F11A.1, Y43F11A.4, Y43F8A.2, Y43F8B.1, Y43F8B.18, Y43F8B.20, Y43F8B.28, Y43F8B.29,
Y43F8C.11, Y43F8C.13, Y43F8C.17, Y43F8C.18, Y43F8C.3, Y43F8C.5, Y43F8C.9, Y44A6B.3, Y44A6C.2, Y44A6D.5, Y44A6D.6, Y44E3A.1, Y44F5A.1, Y45F10A.7, Y45F10B.13, Y45F10B.59, Y45F10C.1, Y45F10C.6, Y45F10D.14, Y45F10D.15, Y45F10D.16, Y45F3A.5, Y45F3A.9, Y45G12C.10, Y45G12C.4,
Y45G12C.6, Y45G5AM.3, Y45G5AM.5, Y45G5AM.6, Y45G5AM.9, Y46B2A.3, Y46C8AL.11, Y46E12BR.1, Y46G5A.18, Y46G5A.23, Y46G5A.38, Y46G5A.39, Y46G5A.7, Y46H3A.4, Y46H3A.5, Y46H3D.8, Y47C4A.1, Y47D3A.14, Y47D3A.21, Y47D3B.12, Y47D7A.15, Y47D9A.4, Y47G6A.3, Y47G6A.32, Y47G6A.33,
Y47G6A.5, Y47G6A.7, Y47G6A.9, Y47G7B.2, Y47H10A.5, Y47H9A.1, Y47H9C.1, Y47H9C.12, Y47H9C.15, Y48A5A.3, Y48A6B.3, Y48B6A.10, Y48B6A.5, Y48C3A.1, Y48C3A.20, Y48E1B.8, Y48E1C.1, Y48E1C.4, Y48G10A.1, Y48G10A.2, Y48G10A.6, Y48G1BL.7, Y48G1BM.6, Y48G1BM.9, Y48G1BR.1,
Y48G1C.11, Y48G8AL.16, Y48G8AR.2, Y48G9A.12, Y48G9A.6, Y49E10.10, Y49E10.16, Y49E10.25, Y49E10.27, Y49E10.29, Y49E10.30, Y49F6B.12, Y49F6B.2, Y49F6B.6, Y49F6B.8, Y49F6C.6, Y49F6C.7, Y49G5B.1, Y4C6B.2, Y4C6B.4, Y4C6B.7, Y50C1A.2, Y50D4A.3, Y50D4A.4, Y50D4A.5,
Y50D4B.2, Y50D4C.5, Y50D7A.11, Y50D7A.12, Y50D7A.13, Y50E8A.11, Y50E8A.12, Y50E8A.2, Y51A2A.5, Y51A2B.16, Y51A2B.2, Y51A2B.9, Y51A2D.13, Y51B9A.5, Y51B9A.6, Y51B9A.7, Y51B9A.8, Y51F10.3, Y51F10.7, Y51H4A.1, Y51H4A.13, Y51H4A.21, Y51H4A.25, Y51H4A.936, Y51H7BR.4,
Y51H7BR.7, Y51H7C.1, Y51H7C.3, Y51H7C.7, Y51H7C.8, Y52B11A.12, Y52B11A.3, Y52D5A.2, Y52E8A.1, Y53C10A.10, Y53C10A.15, Y53C12A.6, Y53F4B.1, Y53F4B.10, Y53F4B.18, Y53F4B.19, Y53F4B.24, Y53F4B.27, Y53F4B.36, Y53F4B.39, Y53F4B.43, Y53F4B.5, Y53F4B.51, Y53G8AL.1, Y53G8AM.2,
Y53G8AM.8, Y53G8AR.1, Y53G8B.1, Y53H1B.4, Y53H1C.3, Y54C5A.1, Y54E10A.6, Y54E10BR.2, Y54E2A.10, Y54E2A.7, Y54E2A.8, Y54E5A.8, Y54F10AL.1, Y54F10AM.11, Y54F10AR.2, Y54F10BM.9, Y54G11A.1, Y54G11A.4, Y54G11A.7, Y54G11A.9, Y54G2A.10, Y54G2A.11, Y54G2A.19, Y54G2A.26, Y54G2A.38,
Y54G2A.41, Y54G2A.42, Y54G2A.44, Y54G2A.45, Y54G2A.50, Y54H5A.2, Y55B1AL.1, Y55B1AR.2, Y55B1AR.4, Y55B1BR.5, Y55D5A.1, Y55D5A.2, Y55D5A.4, Y55F3AM.13, Y55F3AM.21, Y55F3AR.2, Y55F3BR.2, Y55F3BR.6, Y55F3C.4, Y55H10A.2, Y56A3A.2, Y56A3A.28, Y56A3A.30, Y56A3A.6, Y57A10A.1,
Y57A10A.13, Y57A10A.24, Y57A10A.27, Y57A10B.7, Y57A10C.10, Y57A10C.11, Y57A10C.8, Y57A10C.9, Y57E12AR.1, Y57E12B.4, Y57G11A.5, Y57G11B.2, Y57G11B.3, Y57G11B.5, Y57G11C.1130, Y57G11C.1142, Y57G11C.1143, Y57G11C.1144, Y57G11C.18, Y57G11C.20, Y57G11C.21, Y57G11C.23, Y57G11C.3, Y57G11C.30, Y57G11C.31,
Y57G11C.40, Y57G11C.43, Y57G11C.5, Y57G11C.51, Y57G11C.8, Y57G7A.1, Y57G7A.11, Y59A8B.12, Y59A8B.25, Y59A8B.26, Y59C2A.2, Y59C2A.3, Y59E9AL.4, Y59E9AR.10, Y59E9AR.2, Y59E9AR.8, Y59E9AR.9, Y59H11AR.3, Y60A3A.23, Y60A3A.8, Y60A9.1, Y60C6A.1, Y61A9LA.12, Y61A9LA.3, Y61B8A.6,
Y62E10A.13, Y62F5A.10, Y62F5A.12, Y62H9A.1, Y62H9A.10, Y62H9A.13, Y62H9A.7, Y62H9A.9, Y64G10A.1, Y64H9A.2, Y65A5A.2, Y65B4A.2, Y65B4A.4, Y65B4A.9, Y65B4BL.1, Y65B4BL.3, Y65B4BR.1, Y66C5A.2, Y66D12A.11, Y66D12A.13, Y66D12A.16, Y66D12A.24, Y66D12A.30, Y67A10A.2, Y67A6A.1,
Y67D8B.2, Y67D8B.3, Y67D8C.9, Y67H2A.7, Y69A2AL.2, Y69A2AR.1, Y69A2AR.19, Y69A2AR.22, Y69A2AR.23, Y69A2AR.27, Y69A2AR.32, Y69E1A.3, Y69E1A.8, Y69F12A.1, Y69H2.10, Y69H2.17, Y69H2.7, Y69H2.9, Y6B3B.1, Y6B3B.7, Y6D1A.2, Y6E2A.1, Y6E2A.7, Y6G8.14, Y6G8.15,
Y6G8.16, Y6G8.2, Y6G8.6, Y70C5A.4, Y70C5B.1, Y71A12B.12, Y71A12B.3, Y71A12B.8, Y71A12C.2, Y71F9AL.10, Y71F9AL.11, Y71F9AL.2, Y71F9AL.7, Y71F9AM.8, Y71F9B.1, Y71G10AR.4, Y71G12B.2, Y71G12B.22, Y71G12B.27, Y71G12B.28, Y71G12B.31, Y71G12B.32, Y71G12B.5, Y71G12B.7, Y71H2AM.11,
Y71H2AM.12, Y71H2AM.20, Y71H2AM.3, Y71H2B.8, Y72A10A.1, Y73B3A.1, Y73B3A.18, Y73B3A.21, Y73B3A.3, Y73B3A.4, Y73B3A.8, Y73B3A.9, Y73B6A.2, Y73B6A.3, Y73B6A.6, Y73B6BL.28, Y73B6BL.31, Y73C8B.1, Y73C8B.3, Y73C8C.12, Y73C8C.3, Y73C8C.4, Y73C8C.8, Y73E7A.6, Y73E7A.8,
Y73F4A.2, Y73F4A.3, Y73F8A.12, Y73F8A.13, Y73F8A.20, Y73F8A.23, Y73F8A.26, Y73F8A.32, Y73F8A.33, Y75B12A.2, Y75B12B.10, Y75B12B.3, Y75B12B.8, Y75B7AR.1, Y75B8A.10, Y75B8A.18, Y75B8A.23, Y75B8A.28, Y75B8A.32, Y75B8A.33, Y75B8A.34, Y75B8A.37, Y75B8A.44, Y75B8A.8, Y75D11A.2,
Y75D11A.3, Y76B12C.4, Y76B12C.6, Y76B12C.9, Y79H2A.12, Y7A5A.1, Y7A5A.13, Y7A5A.5, Y80D3A.16, Y81B9A.3, Y81G3A.1, Y81G3A.2, Y81G3A.4, Y81G3A.6, Y82E9BL.12, Y82E9BL.18, Y82E9BL.3, Y82E9BR.1, Y82E9BR.17, Y82E9BR.2, Y82E9BR.20, Y82E9BR.6, Y82E9BR.8, Y87G2A.1, Y87G2A.18,
Y87G2A.2, Y87G2A.20, Y87G2A.25, Y8A9A.2, Y8A9A.3, Y92H12BL.4, Y92H12BL.5, Y92H12BM.1, Y92H12BR.2, Y92H12BR.4, Y94H6A.12, Y94H6A.7, Y95B8A.2, Y95B8A.4, Y95B8A.6, Y97E10AR.1, Y97E10AR.2, Y97E10AR.8, Y9C2UA.1, Y9C9A.13, Y9C9A.17, Y9C9A.5, Y9C9A.8, yap-1, yars-1,
yif-1, yop-1, ythc-2, zag-1, zak-1, ZC116.1, ZC13.10, ZC132.3, ZC132.8, ZC132.9, ZC15.10, ZC155.2, ZC155.4, ZC168.2, ZC178.2, ZC190.10, ZC190.5, ZC190.6, ZC190.7, ZC190.8, ZC196.9, ZC204.6, ZC21.6, ZC21.9, ZC239.15,
ZC239.20, ZC239.21, ZC239.22, ZC239.3, ZC239.4, ZC239.6, ZC247.2, ZC250.4, ZC250.5, ZC262.1, ZC262.5, ZC266.1, ZC302.3, ZC308.4, ZC317.2, ZC317.6, ZC328.5, ZC334.7, ZC373.2, ZC395.11, ZC395.5, ZC404.16, ZC404.2, ZC404.7, ZC412.8,
ZC416.2, ZC434.10, ZC434.3, ZC434.4, ZC443.3, ZC443.4, ZC443.7, ZC449.1, ZC449.2, ZC449.4, ZC449.5, ZC449.7, ZC455.1, ZC477.10, ZC477.4, ZC504.1, ZC513.1, ZC513.14, ZC513.2, ZC518.4, ZC53.2, ZC53.4, ZC581.2, ZC581.3, zeel-1,
zfp-1, zfp-3, zfyv-19, zgpa-1, zhit-1, zhit-2, zif-1, zig-12, zig-13, zig-4, zig-6, zig-8, zim-2, zim-3, zip-1, zip-11, zip-12, zip-3, zip-7, zip-8, zipt-11, zipt-13, zipt-15, zipt-16, zipt-2.3,
zipt-2.4, zipt-7.1, zipt-9, ZK1010.5, ZK1010.8, ZK1025.2, ZK1025.8, ZK105.11, ZK105.3, ZK105.5, ZK105.6, ZK105.8, ZK1055.2, ZK1055.3, ZK1055.4, ZK1055.5, ZK1058.9, ZK1086.2, ZK1086.3, ZK1098.11, ZK1098.12, ZK1098.2, ZK1127.12, ZK1127.3, ZK1127.4,
ZK1128.3, ZK1128.7, ZK121.2, ZK1225.2, ZK1225.4, ZK1236.1, ZK1236.5, ZK1236.9, ZK1240.11, ZK1248.15, ZK1248.17, ZK1248.19, ZK1248.5, ZK1290.1, ZK1290.10, ZK1290.11, ZK1290.13, ZK1290.14, ZK1290.5, ZK1307.2, ZK1307.4, ZK1320.11, ZK1320.2, ZK1320.7, ZK1321.1,
ZK154.1, ZK177.11, ZK180.6, ZK180.8, ZK185.3, ZK185.5, ZK218.3, ZK218.4, ZK228.13, ZK228.4, ZK250.2, ZK262.19, ZK262.4, ZK265.7, ZK285.2, ZK287.1, ZK353.10, ZK353.2, ZK353.5, ZK354.3, ZK354.7, ZK355.2, ZK355.8, ZK380.2, ZK380.5,
ZK39.10, ZK402.2, ZK418.11, ZK430.5, ZK470.2, ZK470.6, ZK484.7, ZK507.1, ZK512.1, ZK512.11, ZK512.2, ZK524.4, ZK54.3, ZK546.19, ZK546.3, ZK546.4, ZK563.2, ZK563.7, ZK593.2, ZK593.9, ZK596.2, ZK6.6, ZK6.8, ZK616.2, ZK622.4,
ZK622.5, ZK632.10, ZK632.2, ZK637.14, ZK637.15, ZK643.7, ZK662.5, ZK666.1, ZK666.11, ZK666.12, ZK669.2, ZK669.3, ZK673.11, ZK673.4, ZK673.6, ZK682.7, ZK686.1, ZK686.3, ZK688.12, ZK688.5, ZK697.1, ZK721.3, ZK721.4, ZK783.5, ZK783.7,
ZK792.7, ZK795.2, ZK795.3, ZK813.3, ZK813.4, ZK813.6, ZK813.7, ZK816.1, ZK822.10, ZK822.9, ZK829.1, ZK829.9, ZK84.1, ZK849.1, ZK856.14, ZK856.18, ZK856.4, ZK858.2, ZK858.5, ZK858.8, ZK863.8, ZK892.4, ZK892.6, ZK896.1, ZK896.4,
ZK897.10, ZK899.2, ZK899.3, ZK909.3, ZK909.6, ZK909.7, ZK930.5, ZK930.7, ZK938.1, ZK938.3, ZK973.4, ZK993.2, ZK994.6, zmp-2, znf-236, znf-706, znf-782, ztf-1, ztf-11, ztf-15, ztf-16, ztf-18, ztf-2, ztf-20, ztf-22,
ztf-23, ztf-25, ztf-29, ztf-6, ztf-7, zyg-11, zyg-8, zyx-1, zzz-1
